# NEUROG3 (neurogenin 3)

Organism: Homo sapiens
Source: TransmiR v3, literature

Activated microRNAs (1):
- hsa-mir-7a-2: PMID 22675342
